paranasal sinus disease
Rattus norvegicus, Alliance of Genome Resources disease annotations

Diseases affecting or involving the PARANASAL SINUSES and generally manifesting as inflammation, abscesses, cysts, or tumors.

Identifier: DOID:1352
Synonyms: disorder of nasal sinus; paranasal sinus diseases
Parent terms: is a nose disease
Child terms with annotated genes: sinusitis (27); Paranasal Sinus Neoplasms (14)
Evidence codes: IEA electronic annotation

Associated genes (3):
- Hbb-bt (hemoglobin, beta adult t chain): implicated via orthology, IEA based on HBB (Hsa)
- Hbbl1 (hemoglobin subunit beta like 1): implicated via orthology, IEA based on HBB (Hsa)
- Hbb-b1 (hemoglobin, beta adult major chain): implicated via orthology, IEA based on HBB (Hsa)

Further genes annotated to more specific terms (41):
- Cftr (CF transmembrane conductance regulator)
- Cxcl6 (C-X-C motif chemokine ligand 6)
- Chia (chitinase, acidic)
- Lta (lymphotoxin alpha)
- Tp53 (tumor protein p53)
- Muc5b (mucin 5B, oligomeric mucus/gel-forming)
- Tlr9 (toll-like receptor 9)
- Ltc4s (leukotriene C4 synthase)
- Mmp9 (matrix metallopeptidase 9)
- Il2 (interleukin 2)
- Il1b (interleukin 1 beta)
- Anxa2 (annexin A2)
- Pdgfb (platelet derived growth factor subunit B)
- Chi3l3 (chitinase 3-like 3)
- Ccl4 (C-C motif chemokine ligand 4)
- Prdm1 (PR/SET domain 1)
- Cfb (complement factor B)
- Gpx3 (glutathione peroxidase 3)
- Plaur (plasminogen activator, urokinase receptor)
- Chial1 (chitinase acidic-like 1)
- Anxa1 (annexin A1)
- Irak4 (interleukin-1 receptor-associated kinase 4)
- Sftpd (surfactant protein D)
- Il13 (interleukin 13)
- Abcb1b (ATP-binding cassette, sub-family B member 1B)
- Plau (plasminogen activator, urokinase)
- Fas (Fas cell surface death receptor)
- Ccl12 (C-C motif chemokine ligand 12)
- Abcb1a (ATP binding cassette subfamily B member 1A)
- Smarcb1 (SWI/SNF related BAF chromatin remodeling complex subunit B1)
- Cd274 (CD274 molecule)
- Stat3 (signal transducer and activator of transcription 3)
- Sftpa1 (surfactant protein A1)
- Sox2 (SRY-box transcription factor 2)
- Scgb3a2 (secretoglobin, family 3A, member 2)
- Ccl7 (C-C motif chemokine ligand 7)
- Cdkn1a (cyclin-dependent kinase inhibitor 1A)
- Clu (clusterin)
- Tlr2 (toll-like receptor 2)
- Nr3c1 (nuclear receptor subfamily 3, group C, member 1)
- Tlr4 (toll-like receptor 4)
